6-isopropoxy-9-oxoxanthene-2-carboxylic acid
Homo sapiens, Harmonizome dataset CTD Gene-Chemical Interactions

Link: http://ctdbase.org/detail.go?type=chem&acc=C053876
Set type: chemical
Association: gene-chemical associations by manual literature curation
Measurement: association by literature curation

Genes (33):
AKT1, ARRB1, AXIN1, BAD, BAX, BCL2, BCL2L1, CASP3, CTNNB1, CYP19A1, CYP1B1, EGFR, EGR1, FOS, GSK3B, HSD11B1, IL1R1, JUN, MAPK1, MAPK3, MYC, NFKB1, NFKBIA, PARP1, PTGER2,
PTGER4, PTGS2, RELA, SP1, SRC, TCF7, TCF7L2, TNFRSF1A
